Organism: Homo sapiens
Source: Enrichr library lncHUB lncRNA Co-Expression
Set type: genes whose expression correlates most with the named gene across public RNA-seq samples
Resource: https://amp.pharm.mssm.edu/lnchub/

Genes (100):
- ADAM22 (ADAM metallopeptidase domain 22)
- ADGRB3 (adhesion G protein-coupled receptor B3)
- APBA2 (amyloid beta precursor protein binding family A member 2)
- APC (APC regulator of Wnt signaling pathway)
- APC2 (APC regulator of Wnt signaling pathway 2)
- ASTN1 (astrotactin 1)
- ATP1B2 (ATPase Na+/K+ transporting subunit beta 2)
- BAALC (BAALC binder of MAP3K1 and KLF4)
- CACNG7 (calcium voltage-gated channel auxiliary subunit gamma 7)
- CADM2 (cell adhesion molecule 2)
- CADM4 (cell adhesion molecule 4)
- CDH10 (cadherin 10)
- CERS1 (ceramide synthase 1)
- CLASP2 (cytoplasmic linker associated protein 2)
- CLIP2 (CAP-Gly domain containing linker protein 2)
- CRB1 (crumbs cell polarity complex component 1)
- CSPG5 (chondroitin sulfate proteoglycan 5)
- CTNNA2 (catenin alpha 2)
- CTNND2 (catenin delta 2)
- DCLK2 (doublecortin like kinase 2)
- DENND5A (DENN domain containing 5A)
- DNAJC18 (DnaJ heat shock protein family (Hsp40) member C18)
- DNER (delta/notch like EGF repeat containing)
- DPP6 (dipeptidyl peptidase like 6)
- DTNA (dystrobrevin alpha)
- FAM168A (family with sequence similarity 168 member A)
- FAM181B (family with sequence similarity 181 member B)
- FEZ1 (fasciculation and elongation protein zeta 1)
- FMN2 (formin 2)
- GDF1 (growth differentiation factor 1)
- GFAP (glial fibrillary acidic protein)
- GPM6A (glycoprotein M6A)
- GPM6B (glycoprotein M6B)
- GPR37L1 (G protein-coupled receptor 37 like 1)
- GRIA3 (glutamate ionotropic receptor AMPA type subunit 3)
- GRIK4 (glutamate ionotropic receptor kainate type subunit 4)
- HEPACAM (hepatic and glial cell adhesion molecule)
- HEPN1 (hepatocellular carcinoma, down-regulated 1)
- JAKMIP2 (janus kinase and microtubule interacting protein 2)
- JAM2 (junctional adhesion molecule 2)
- KCNJ10 (potassium inwardly rectifying channel subfamily J member 10)
- LHFPL4 (LHFPL tetraspan subfamily member 4)
- LRRTM3 (leucine rich repeat transmembrane neuronal 3)
- LSAMP (limbic system associated membrane protein)
- MAP2 (microtubule associated protein 2)
- MLC1 (modulator of VRAC current 1)
- MTSS2 (MTSS I-BAR domain containing 2)
- NCAM1 (neural cell adhesion molecule 1)
- NIM1K (NIM1 serine/threonine protein kinase)
- NLGN3 (neuroligin 3)
- NPAS3 (neuronal PAS domain protein 3)
- NRCAM (neuronal cell adhesion molecule)
- NRXN1 (neurexin 1)
- NRXN2 (neurexin 2)
- PCDHGA1 (protocadherin gamma subfamily A, 1)
- PCDHGA10 (protocadherin gamma subfamily A, 10)
- PCDHGA11 (protocadherin gamma subfamily A, 11)
- PCDHGA12 (protocadherin gamma subfamily A, 12)
- PCDHGA2 (protocadherin gamma subfamily A, 2)
- PCDHGA3 (protocadherin gamma subfamily A, 3)
- PCDHGA4 (protocadherin gamma subfamily A, 4)
- PCDHGA5 (protocadherin gamma subfamily A, 5)
- PCDHGA6 (protocadherin gamma subfamily A, 6)
- PCDHGA7 (protocadherin gamma subfamily A, 7)
- PCDHGA8 (protocadherin gamma subfamily A, 8)
- PCDHGA9 (protocadherin gamma subfamily A, 9)
- PCDHGB1 (protocadherin gamma subfamily B, 1)
- PCDHGB2 (protocadherin gamma subfamily B, 2)
- PCDHGB3 (protocadherin gamma subfamily B, 3)
- PCDHGB4 (protocadherin gamma subfamily B, 4)
- PCDHGB5 (protocadherin gamma subfamily B, 5)
- PCDHGB6 (protocadherin gamma subfamily B, 6)
- PCDHGB7 (protocadherin gamma subfamily B, 7)
- PCDHGC3 (protocadherin gamma subfamily C, 3)
- PCDHGC4 (protocadherin gamma subfamily C, 4)
- PCDHGC5 (protocadherin gamma subfamily C, 5)
- PCYT1B (phosphate cytidylyltransferase 1B, choline)
- PEA15 (proliferation and apoptosis adaptor protein 15)
- PHYHIPL (phytanoyl-CoA 2-hydroxylase interacting protein like)
- PNMA2 (PNMA family member 2)
- POU3F2 (POU class 3 homeobox 2)
- PPP2R2B (protein phosphatase 2 regulatory subunit Bbeta)
- PSD2 (pleckstrin and Sec7 domain containing 2)
- QKI (QKI, KH domain containing RNA binding)
- RAB41 (RAB41, member RAS oncogene family)
- RFTN2 (raftlin family member 2)
- RFX4 (regulatory factor X4)
- RND2 (Rho family GTPase 2)
- SALL2 (spalt like transcription factor 2)
- SCD5 (stearoyl-CoA desaturase 5)
- SEPTIN3 (septin 3)
- SLC1A3 (solute carrier family 1 member 3)
- SNN (stannin)
- SRI (sorcin)
- SYT11 (synaptotagmin 11)
- TRIM9 (tripartite motif containing 9)
- TSC22D4 (TSC22 domain family member 4)
- TSPAN7 (tetraspanin 7)
- TUBB2B (tubulin beta 2B class IIb)
- VXN (vexin)

Gene set: CTNNA2-AS1
